GO term: CCR4-NOT core complex
Species: Bos taurus
Database: Gene Ontology annotations
Description: The core of the CCR4-NOT complex. In Saccharomyces the CCR4-NOT core complex comprises Ccr4p, Caf1p, Caf40p, Caf130p, Not1p, Not2p, Not3p, Not4p, and Not5p.
Identifier: GO:0030015
Parent terms: is a intracellular protein-containing complex; part of CCR4-NOT complex
Aspect: cellular component
Evidence codes: IBA biological aspect of ancestor; IEA electronic annotation

Genes annotated directly (5):
- CNOT1 (CCR4-NOT transcription complex subunit 1): part of, IEA; IBA
- CNOT2 (CCR4-NOT transcription complex subunit 2): part of, IEA
- CNOT3 (CCR4-NOT transcription complex subunit 3): part of, IEA; IBA
- CNOT7 (CCR4-NOT transcription complex subunit 7): part of, IBA
- CNOT9 (CCR4-NOT transcription complex subunit 9): part of, IBA
